# GKA1

Organism: Homo sapiens
Source: Probes & Drugs

Targets (4):
- RARG (retinoic acid receptor gamma): biochemical pActivity 4.66
- RARB (retinoic acid receptor beta): biochemical pActivity 6.87
- RARA (retinoic acid receptor alpha): biochemical pActivity 8.0
- GCK (glucokinase): biochemical pActivity 6.24
